# oligodendrocyte progenitor proliferation

Organism: Bos taurus
Source: Gene Ontology annotations
Aspect: biological process
Evidence codes: IEA electronic annotation

The multiplication or reproduction of oligodendrocyte progenitor cells by cell division, resulting in the expansion of their population. Oligodendrocyte progenitors give rise to oligodendrocytes, which form the insulating myelin sheath of axons in the central nervous system.

Genes annotated directly (1):
- MIOS (meiosis regulator for oocyte development): involved in, IEA

Identifier: GO:0070444
Synonyms: oligodendrocyte precursor proliferation
Parent terms: is a neural precursor cell proliferation; part of gliogenesis
